# CoA-transferase activity

Organism: Candida parapsilosis CDC317
Source: Gene Ontology annotations
Aspect: molecular function
Evidence codes: IEA electronic annotation

Catalysis of the transfer of a coenzyme A (CoA) group from one compound (donor) to another (acceptor).

Genes annotated directly (1):
- ACH1 (acetyl-CoA hydrolase): enables, IEA

Further genes annotated to more specific terms (1):
OSC1

Identifier: GO:0008410
Parent terms: is a transferase activity, transferring sulphur-containing groups
Child terms with annotated genes: 3-oxoadipate CoA-transferase activity (1)
